Cell type: D1-MSN(medium spiny neuron), Lateral ganglionic eminence
Species: Homo sapiens
Database: CellMarker 2.0
Cell Ontology: CL:1001474
Papers: The coding and long noncoding single-cell atlas of the developing human fetal striatum. Science (New York, N.Y.) 2021 (PMID 33958447)
Tissue: Lateral ganglionic eminence
Condition: normal

Marker genes (4):
- EBF1 (EBF transcription factor 1): experiment (PMID 33958447)
- hfb_G_000352: experiment (PMID 33958447)
- ISL1 (ISL LIM homeobox 1): experiment (PMID 33958447)
- TAC1 (tachykinin precursor 1): experiment (PMID 33958447)
